# apom

Organism: Homo sapiens
Source: Harmonizome dataset GeneRIF Biological Term Annotations
Set type: biological term
Association: gene-biological term associations from literature-supported statements describing functions of genes
Measurement: association by literature curation

apolipoprotein M. The protein encoded by this gene is an apolipoprotein and member of the lipocalin protein family. It is found associated with high density lipoproteins and to a lesser extent with low density lipoproteins and triglyceride-rich lipoproteins. The encoded protein is secreted through the plasma membrane but remains membrane-bound, where it is involved in lipid transport. Alternate splicing results in both coding and non-coding variants of this gene. [provided by RefSeq, Jan 2012] (NCBI Entrez Gene Database, 55937)

Genes (10):
ABCA1, APOA1, APOB, APOM, LDLR, LEP, NR5A2, PCSK9, PPARD, VEGFA
